Carcinoma, Pancreatic Ductal
Homo sapiens, DisGeNET, all sources

UMLS: C0887833
Class: Neoplastic Process

Score 0.3 or more (24):
- CDKN2A (cyclin dependent kinase inhibitor 2A)
- VEGFA (vascular endothelial growth factor A)
- KRAS (KRas proto-oncogene, GTPase)
- ARG2 (arginase 2)
- MSLN (mesothelin)
- JAG1 (jagged canonical Notch ligand 1)
- AGTR1 (angiotensin II receptor type 1)
- DNMT1 (DNA methyltransferase 1)
- DTX1 (deltex E3 ubiquitin ligase 1)
- HES1 (hes family bHLH transcription factor 1)
- HSPA1A (heat shock protein family A (Hsp70) member 1A)
- HSPA1B (heat shock protein family A (Hsp70) member 1B)
- JAG2 (jagged canonical Notch ligand 2)
- NFE2L2 (NFE2 like bZIP transcription factor 2)
- NOTCH1 (notch receptor 1)
- NOTCH3 (notch receptor 3)
- NOTCH4 (notch receptor 4)
- STK11 (serine/threonine kinase 11)
- NDRG1 (N-myc downstream regulated 1)
- DTX4 (deltex E3 ubiquitin ligase 4)
- HEY1 (hes related family bHLH transcription factor with YRPW motif 1)
- HEY2 (hes related family bHLH transcription factor with YRPW motif 2)
- MIR142 (microRNA 142)
- MIR873 (microRNA 873)

Score 0.1 to 0.3 (1):
TP53

Score below 0.1, mostly text-mined (57):
SMAD4, MUC1, FGF2, MUC5AC, STAT3, ACTN4, ADCYAP1, ADCYAP1R1, ANGPT1, APEX1, APP, FAS, BCL2, BRCA2, ADGRE5, CDH1, CFL1, KLF6, CLDN4, CTNNB1, CTNND1, DUSP2, EGFR, GLUL, HDGF,
HIF1A, IL1B, ILF2, PDX1, LCN2, MUC2, MUC4, MYC, ROR2, PIN1, PPARG, PSMA6, S100A1, S100B, TEAD1, THBS1, TNF, UGP2, VAV1, ZNF185, TFPI2, PDHX, PSMG1, KLF4, WIF1,
ADGRE2, MZB1, VTCN1, HRNR, MIR150, MIR34A, H3P10
